microRNA set: interleukin-12 beta subunit binding (GO:0042163)
Species: Homo sapiens
Database: miEAA, GO Annotations indirect mature

microRNAs (3):
hsa-miR-10a-5p, hsa-miR-21-5p, hsa-miR-26b-5p
